# Mapk1

Organism: Mus musculus
Source: miEAA, NPInter precursor

microRNAs (2):
- mmu-mir-145a
- mmu-mir-302a
